# regulation of hematopoietic progenitor cell differentiation

Organism: Macaca mulatta
Source: Gene Ontology annotations
Aspect: biological process
Evidence codes: IEA electronic annotation

Any process that modulates the frequency, rate or extent of hematopoietic progenitor cell differentiation.

Genes annotated directly (2):
- EIF2AK2 (eukaryotic translation initiation factor 2 alpha kinase 2): involved in, IEA
- PDCD2 (programmed cell death 2): involved in, IEA

Further genes annotated to more specific terms (20):
- DHX36 (DEAH-box helicase 36)
- FLCN (folliculin)
- FNIP1 (folliculin interacting protein 1)
- FOXC1 (forkhead box C1)
- HES1 (hes family bHLH transcription factor 1)
- HSPA9 (heat shock protein family A (Hsp70) member 9)
- KAT5 (lysine acetyltransferase 5)
- MIXL1 (Mix paired-like homeobox)
- MYB (MYB proto-oncogene, transcription factor)
- NFE2L2 (NFE2 like bZIP transcription factor 2)
- NOTCH1 (notch receptor 1)
- NUDT21 (nudix hydrolase 21)
- PCID2 (PCI domain containing 2)
- PRKDC (protein kinase, DNA-activated, catalytic subunit)
- PUS7 (pseudouridine synthase 7)
- SPI1 (Spi-1 proto-oncogene)
- TCF15 (transcription factor 15)
- YTHDF2 (YTH N6-methyladenosine RNA binding protein F2)
- ZBTB1 (zinc finger and BTB domain containing 1)
- ZNHIT1 (zinc finger HIT-type containing 1)

Identifier: GO:1901532
Synonyms: regulation of haematopoietic progenitor cell differentiation; regulation of haemopoietic progenitor cell differentiation; regulation of hemopoietic progenitor cell differentiation
Parent terms: is a regulation of cell differentiation
Regulates: regulates hematopoietic progenitor cell differentiation
Child terms with annotated genes: negative regulation of hematopoietic progenitor cell differentiation (8); positive regulation of hematopoietic progenitor cell differentiation (5); regulation of hematopoietic stem cell differentiation (9); regulation of myeloid progenitor cell differentiation (1); regulation of lymphoid progenitor cell differentiation (8)
